# MP:0001155 arrest of spermatogenesis

Organism: Mus musculus
Source: Enrichr library MGI Mammalian Phenotype 2017
Set type: genes associated with a phenotype

Genes (71):
Adra1b, Aff4, Akap9, Ar, Arid5b, Asz1, Atm, Bax, Boll, Brca1, Cadm1, Camk4, CCDC169-SOHLH2, Ccna1, Celf1, Cib1, Clpp, Crem, DAZ2, Dazap1, Dhh, Dmrtb1, Elovl2, Fancc, Fndc3a,
Gnrhr, Hook1, Hormad1, Hormad2, Hspa2, Jam3, Kiss1r, Kit, Lhb, Lhcgr, Lmtk2, Mad2l2, Meig1, Meiob, Mybl1, Nme5, Npc1, Pafah1b2, Pank2, Papolb, Patz1, Pax8, Pdgfa, Piwil1, Rad21l,
Rad23b, Rbm5, Ret, Rnf17, Rxfp2, Rxrb, Safb, Sirt1, Spo11, Star, Stx2, Syce3, TCTE3, Tdrd1, Tdrd12, Tdrd5, Tdrd6, Tdrd7, Tex12, Tsc22d3, Ybx2
